Organism: Danio rerio
Source: Gene Ontology annotations
Aspect: biological process
Evidence codes: IMP mutant phenotype

Genes annotated directly (1):
- pnpo (pyridoxamine 5'-phosphate oxidase): involved in, IMP PMID:31759955

GO term: glycine biosynthetic process
The chemical reactions and pathways resulting in the formation of glycine, aminoethanoic acid.
Identifier: GO:0006545
Synonyms: glycine anabolism; glycine biosynthesis; glycine formation; glycine synthesis
Parent terms: is a glycine metabolic process; is a serine family amino acid biosynthetic process; is a proteinogenic amino acid biosynthetic process
